HP_HYPERKERATOSIS
Homo sapiens, MSigDB 2026.2.Hs, Human Phenotype Ontology

Hyperkeratosis. Hyperkeratosis is a histopathological term defining a thickened stratum corneum and may be present in many different skin conditions, with many possible overlaps. Hyperkeratosis refers to the increased thickness of the stratum corneum, the outer layer of the skin. Hyperkeratosis is subclassified as orthokeratotic or parakeratotic. Orthokeratotic hyperkeratosis refers to the thickening of the keratin layer with preserved keratinocyte maturation, while parakeratotic hyperkeratosis shows retained nuclei as a sign of delayed maturation of keratinocytes. [https://orcid.org/0000-0002-0736-9199, PMID:32965877]

Exact source: HP:0000962

Members (236):
AAAS AAGAB ABCA12 ACD ADAM10 ADAMTS2 AHSG AKT1 ALDH3A2 ALOX12B ALOXE3 ANAPC1 AP1B1 AP1S1 AQP5 ASPRV1 ATL1 ATL3 ATP2A2 ATP2C1 BRAF CARD14 CAST CCDC91 CD28
CDH3 CDSN CERS3 CFTR CLEC7A COG6 COL12A1 COL14A1 COL17A1 COL6A1 COL6A2 COL6A3 COL7A1 CST6 CSTA CTC1 CTLA4 CTSC CYP4F22 DCLRE1C DDB2 DDR2 DIP2B DKC1 DNAJC21
DOLK DSC2 DSC3 DSG1 DSG4 DSP DST ECM1 ELMO2 ELOVL1 ELOVL4 ENPP1 EPHB4 ERCC2 ERCC3 ERCC4 ERCC5 ERMARD EXPH5 FERMT1 FGFR2 FIG4 FKBP14 FLG FLT4
FUCA1 GBA1 GJA1 GJB2 GJB3 GJB4 GJB6 GLA GLS GMPPA GRHL2 HDAC6 HLA-B HLA-DRA HPGD HRAS IKBKG IL17F IL17RA IL17RC IL1RN INSR ITGB4 ITGB6 JUP
KANK2 KDF1 KDSR KITLG KLHL24 KLK11 KRAS KRT1 KRT10 KRT13 KRT14 KRT16 KRT17 KRT2 KRT5 KRT6A KRT6B KRT6C KRT74 KRT81 KRT83 KRT85 KRT86 KRT9 LAMA3
LAMB3 LAMC2 LIPN LMNA LORICRIN LRP1 LSS LZTR1 MAD1L1 MAP2K1 MAP2K2 MBTPS1 MBTPS2 MCOLN1 MDFIC MMP1 MPDU1 MT-TS1 MTX2 MVK NAGA NDC1 NECTIN1 NECTIN4 NEU1
NHP2 NIPAL4 NLRP1 NOP10 NPM1 NSDHL OSBPL2 PARN PDGFRB PEPD PERP PIGL PIK3CA PKP1 PLEC PLOD1 PMVK PNPLA1 POFUT1 POGLUT1 POLA1 POMP PORCN PPOX PPP1R13L
PSENEN PTEN RAG1 RAG2 RBP4 RECQL4 RHBDF2 RIGI RIT1 RNU4ATAC RSPO1 RTEL1 SASH1 SAT1 SDR9C7 SERPINB7 SERPINB8 SHOC2 SLC27A4 SLCO2A1 SLURP1 SMARCAD1 SNAP29 SOX18 SPINK5
SPTLC1 SPTLC2 SRD5A3 SREBF1 ST14 STS SULT2B1 TARS1 TAT TERC TERT TGM1 TINF2 TNFRSF1B TP63 TRAF3IP2 TRAPPC11 TRIP4 TRPM4 TRPS1 TRPV3 TUFT1 TYMS TYR USB1
VEGFC VIPAS39 VPS33B WNT10A WRAP53 WRN XPA XPC ZC4H2 ZMPSTE24 ZNF750
